Organism: Homo sapiens
Source: DrugCentral

Targets (4):
- HCN4 (hyperpolarization activated cyclic nucleotide gated potassium channel 4): pEC50 5.37; ion channel
- HCN2 (hyperpolarization activated cyclic nucleotide gated potassium and sodium channel 2): blocker; mechanism of action; ion channel
- HCN1 (hyperpolarization activated cyclic nucleotide gated potassium channel 1): blocker; mechanism of action; pIC50 5.7; ion channel
- HCN3 (hyperpolarization activated cyclic nucleotide gated potassium channel 3): blocker; mechanism of action; pIC50 5.7; ion channel

Compound: ivabradine
